TG(14:0/24:1(15Z)/18:3(9Z,12Z,15Z))
Homo sapiens, Harmonizome dataset HMDB Metabolites of Enzymes

Link: http://www.hmdb.ca/metabolites/HMDB42504
Set type: metabolite
Association: protein-metabolite associations by manual literature curation
Measurement: association by literature curation

Genes (34):
LIPF, APOE, PNLIPRP1, LIPE, CD36, P4HB, APOA1, LIPG, CETP, PNLIPRP2, MTTP, CPT1B, PNPLA4, PNPLA3, APOA5, MOGAT2, LIPA, SLC27A1, LIPC, MGLL, APOA4, LPL, CPT1A, CES1, DGAT1,
DGAT2, MOGAT1, APOB, CPT2, MOGAT3, PNLIP, PLB1, APOC3, CEL
